# MP_DECREASED_LEUKOTRIENE_LEVEL

Organism: Mus musculus
Source: MSigDB 2026.2.Mm, Mammalian Phenotype Ontology

reduced concentration of a family of mediators derived from arachidonic acid which normally stimulate smooth muscle contraction, increase vascular permeability, and may be chemoattractants for inflammatory cells

Members (5):
Alox5 Alox5ap Cyp4f18 Orai1 Ptges

Exact source: MP:0009817
